Life stage: 123 min post first-cleavage Ce
Species: Caenorhabditis elegans
Database: WormBase development annotations
Description: The time period encompassing the 123rd minute post first cleavage at 20 Centigrade with respect to Sulston's lineage tree.
Identifier: WBls:0000234
Parent terms: is a occurrent; is a C. elegans life stage occurring during gastrulation; part of gastrulating embryo Ce

Genes expressed at this stage: WBPaper00040986 (37):
- aptf-4 (Transcription factor aptf-4)
- B0310.2 (C2H2-type domain-containing protein;Putative zinc finger protein B0310.2)
- die-1 (C2H2-type domain-containing protein)
- dve-1 (Homeobox protein dve-1)
- egl-27 (Egg-laying defective protein 27;GATA-type domain-containing protein)
- end-3 (GATA-type domain-containing protein)
- eor-1 (C2H2-type domain-containing protein;Zinc finger protein)
- F38C2.7 (C3H1-type domain-containing protein)
- his-72 (Histone H3.3 type 2)
- hlh-1 (Myoblast determination protein 1 homolog)
- hlh-26 (Helix-loop-helix protein 26)
- hmg-11 (HMG)
- hnd-1 (Hand transcription factor 1)
- hsp-3 (Heat shock 70 kDa protein C)
- lin-13 (Zinc finger protein lin-13)
- lsy-27 (Zinc finger protein lsy-27)
- med-2 (GATA-type domain-containing protein)
- mml-1 (BHLH domain-containing protein;Protein WBSCR14 homolog)
- nhr-2 (Nuclear hormone receptor family member nhr-2)
- nhr-25 (Nuclear hormone receptor family member nhr-25)
- nhr-57 (Nuclear hormone receptor family member nhr-57)
- pal-1 (Homeobox protein pal-1)
- pes-1 (Forkhead box protein pes-1)
- pha-4 (Defective pharyngeal development protein 4)
- ref-1 (Regulator of fusion ref-1)
- sdc-2 (Sex determination and dosage compensation protein sdc-2)
- sdz-28 (BTB domain-containing protein)
- sdz-38 (C2H2-type domain-containing protein)
- sea-1 (T-box transcription factor 18)
- skr-8 (Skp1-related protein)
- tbx-11 (Putative T-box protein 11)
- tbx-35 (T-box transcription factor tbx-35)
- tbx-37 (T-box protein 37)
- tbx-38 (T-box protein 38)
- tbx-8 (T-box transcription factor tbx-8)
- tps-2 (Alpha,alpha-trehalose-phosphate synthase;Trehalose-6-phosphate phosphatase C-terminal domain-containing protein)
- ZK185.1 (C2H2-type domain-containing protein;Coiled-coil domain-containing protein 52)
